SOX10 (SRY-box transcription factor 10)
Homo sapiens, ChEA3 tissue library, lymphatic

Content: genes co-expressed with the factor in samples of this tissue

Co-expressed genes (300):
MICAL3, TBPL2, FSCN2, CIITA, NPAP1P6, WDFY4, SYNGR1, SIDT2, BBS5, BTBD6P1, ITPR1, RP11-192H23.4, LINGO3, PCSK7, PDLIM1P1, NPAP1P4, AD000091.3, ADAM28, AVPR2, RPL41P2, SLC38A9, PIK3C2B, AP000769.1, C15orf40, PRR12,
CARNS1, PRAG1, FP325331.1, SLC7A5P2, LARGE2, FMNL3, STX7, TNK2, LENG8, FCHSD2, ZBTB12, MS4A4E, CRB2, RYKP1, RP11-403N16.5, PTPN2P1, CTB-133G6.1, RP11-564A8.4, TLE3, IQCN, CIR1P2, RP11-12J10.3, FGD2, BLOC1S6, HIP1R,
IGHV3-16, BRSK2, POLR2J3, MORC4, INPP5D, KRTAP4-16, SRRM2, OR52P1, KMT2D, FAM53B, RHBDF2, LPAR5, SYNE3, PLEKHG7, SLC22A20P, TTN, HLA-DQA1, PNPLA7, PTBP1P, PLEC, ARID1B, FTOP1, DOT1L, KRT18P57, PAX5,
ZBTB12BP, SPDYE16, ZNF587P1, CYSLTR1, MIDEAS, RABEP2, PRCD, DCDC2B, LL0XNC01-131B10.2, CTD-2117L12.3, PRKD2, PLD4, LRRC18, DENND3, CLIP2, ABHD17AP5, MYO18A, BLK, SETD1B, MTCO1P54, CTD-2301A4.1, RP11-81A1.8, CD37, TLR7, TMEM45A,
DMWD, UNKL, SBF1, KCNH8, P2RY12, METTL21A, ICOSLG, RNASE10, IMMP1LP3, OR2T35, MTCO1P51, CTA-150C2.20, RP11-815I9.3, RAPGEF1, ZSCAN18, MS4A1, MORN1, TNFRSF13C, PRRC2B, ZNF469, LFNG, SPDYE10, RP3-359N14.1, AC011816.1, ZRSR2P1,
PARP15, NEK6, STKLD1, GDAP1L1, PPM1K, ZDHHC4P1, DBNL, CD74, KLF4P1, MTND2P9, WNT2B, AP002381.2, LYL1, RP5-1061H20.3, PHOX2A, TBC1D8B, RP11-49E18.1, SETBP1, TRAK1, LPIN1, RP11-29H23.6, SKI, RPL23AP50, KYNUP1, TEP1,
HVCN1, HCG4P11, HLA-DPA2, PHRF1, RP11-497H16.5, PRSS42P, RHEBP3, PARVG, RP11-72B4.2, TMEM131, OGA, UBAP1L, ELK2AP, TRANK1, RP11-492D6.3, CBX7, ARHGEF18, MRNIP, SIN3B, GRAPL, VN2R19P, COL19A1, FCRL1, SHISA8, ABHD17AP1,
AC002400.1, ANKMY1, RP3-323B6.1, RERE, POU6F1, LRRC37A4P, TBC1D27P, CHRNG, KMT2B, XKR9, PKD1P1, CCDC141, REXO1, PRPF40B, SNX22, ENPP7P12, ZNF418, SMG1P1, POU2AF1, IGKV1D-33, SUMO2P20, HMGB3P21, EDDM3CP, BNIP3P26, TPMTP2,
ZNF318, ORC4, NLRC5, SF1, NTN3, MYCBP2, ANKRD11, NLGN3, C22orf15, PI4KAP2, ZNF559, MAP3K14, BTLA, C1QBPP2, HNRNPA1P49, U51561.1, BTBD18, STAT6, CD19, RGMA, RP11-144H23.2, SMG1P4, CTD-2245F17.3, WASH5P, BTN2A2,
RHD, AC083862.6, RP11-159H10.4, MTND2P40, MTND4LP13, ATP2A3, OGG1, NRIP2, HHAT, NCOR2, ST6GAL1, IKZF3, TLR6, KLC1, MLLT6, AC087163.2, HLA-DQB1, DNHD1, APC2, RP1-315G1.1, IGKV3D-11, SLC2A11, RP11-193I22.2, HLA-DOA, PHKG1P2,
TRIM22, BRD4, ART2P, PRSS53, GNG7, TFEB, PLXNA3, BICRA, RP5-933K21.2, RPS12P26, EP400, DTX2, BMP2K, MAP4K2, TSPYL6, RPL23AP86, KDM4B, ACTG1P22, TSBP1, STAG3L5P, CTC-281F24.3, RND2, CIC, RPL9P33, IGHG1,
SNED1, GATAD1, ORAI2, AC009022.1, SUDS3P1, SAMD11P1, SLC25A2, SLC12A3, MARF1, ALOX12, USP12, SEL1L3, AF224669.3, MCCD1, TCTN1, CPNE5, C4orf36, IQSEC1, ZNF783, NSUN5P1, NUTM2G, NPIPA1, SNX18P13, VMAC, MTX3
